# THIRAM

Organism: Homo sapiens
Source: DGIdb

Targets (23):
- VDR (vitamin D receptor): DTC
- HTT (huntingtin): DTC
- GAPDH (glyceraldehyde-3-phosphate dehydrogenase): DTC
- NFE2L2 (NFE2 like bZIP transcription factor 2): DTC
- KDM4E (lysine demethylase 4E): DTC
- PLK1 (polo like kinase 1): DTC
- PKM (pyruvate kinase M1/2): DTC
- KCNH2 (potassium voltage-gated channel subfamily H member 2): DTC
- HSP90AA1 (heat shock protein 90 alpha family class A member 1): DTC
- ATXN2 (ataxin 2): DTC
- MDM2 (MDM2 proto-oncogene): DTC
- KAT2A (lysine acetyltransferase 2A): DTC
- HSD17B10 (hydroxysteroid 17-beta dehydrogenase 10): DTC
- JAK2 (Janus kinase 2): DTC
- ALDH1A1 (aldehyde dehydrogenase 1 family member A1): DTC
- GMNN (geminin DNA replication inhibitor): DTC
- EHMT2 (euchromatic histone lysine methyltransferase 2): DTC
- RXRA (retinoid X receptor alpha): DTC
- BBOX1 (gamma-butyrobetaine hydroxylase 1): DTC
- AR (androgen receptor): DTC
- HPGD (15-hydroxyprostaglandin dehydrogenase): DTC
- CYP3A4 (cytochrome P450 family 3 subfamily A member 4): DTC
- RORC (RAR related orphan receptor C): DTC
